Organism: Xenopus tropicalis
Source: Gene Ontology annotations
Aspect: biological process
Evidence codes: IBA biological aspect of ancestor; IEA electronic annotation

Genes annotated directly (1):
- mei1 (meiotic double-stranded break formation protein 1): involved in, IBA

Genes annotated directly: acts upstream of or within, IEA (4):
- atm (ATM serine/threonine kinase)
- m1ap
- msh5 (mutS homolog 5)
- mus81 (MUS81 structure-specific endonuclease subunit)

Further genes annotated to more specific terms (60):
- mei4 (meiosis-specific 4 homolog (S. cerevisiae))
- dmc1 (DNA meiotic recombinase 1)
- LOC100496184
- hfm1 (HFM1, ATP-dependent DNA helicase homolog)
- terb1 (telomere repeat binding bouquet formation protein 1)
- spata22 (spermatogenesis associated 22)
- tex11 (testis expressed 11)
- trip13 (thyroid hormone receptor interactor 13)
- ccnb1ip1 (cyclin B1 interacting protein 1, E3 ubiquitin protein ligase)
- fignl1 (fidgetin-like 1)
- eme2 (essential meiotic structure-specific endonuclease subunit 2)
- shoc1 (shortage in chiasmata 1)
- rmi1 (RecQ mediated genome instability 1)
- rad51d (RAD51 paralog D)
- rabggtb (Rab geranylgeranyltransferase subunit beta)
- rnf212b (ring finger protein 212B)
- spo11 (SPO11 initiator of meiotic double strand breaks)
- msh4 (mutS homolog 4)
- hormad1 (HORMA domain containing 1)
- brme1 (break repair meiotic recombinase recruitment factor 1)
- ercc4 (excision repair cross-complementation group 4)
- tex15
- sycp1 (synaptonemal complex protein 1)
- ankle1 (ankyrin repeat and LEM domain containing 1)
- sgo1 (shugoshin 1)
- cenpc (centromere protein C)
- snrnp200 (small nuclear ribonucleoprotein, U5 200kDa subunit)
- rad51c (RAD51 paralog C)
- ndc80 (NDC80 kinetochore complex component)
- psmc3ip (PSMC3 interacting protein)
- rad54b (RAD54 homolog B)
- meiob
- mnd1 (meiotic nuclear divisions 1)
- six6os1 (six6 opposite strand transcript 1)
- kash5 (KASH domain containing 5)
- rad54l (RAD54 like)
- top2b (DNA topoisomerase II beta)
- fancd2 (FA complementation group D2)
- slx4 (SLX4 structure-specific endonuclease subunit)
- rnf212 (ring finger protein 212)
- iho1 (interactor of HORMAD1 1)
- c4h1orf146 (chromosome 4 C1orf146 homolog)
- eme1 (essential meiotic structure-specific endonuclease 1)
- cntd1 (cyclin N-terminal domain containing 1)
- top2a (DNA topoisomerase II alpha)
- majin (membrane anchored junction protein)
- syce2 (synaptonemal complex central element protein 2)
- rad51 (RAD51 recombinase)
- brip1 (BRCA1 interacting DNA helicase 1)
- trmt9bl (tRNA methyltransferase 9B like)
- LOC116408313 (protein TASOR-like)
- cenps (centromere protein S)
- syce3 (synaptonemal complex central element protein 3)
- LOC100488959 (meiosis-specific coiled-coil domain-containing protein MEIOC)
- XB5905938 (provisional ortholog of PTTG1 regulator of sister chromatid separation, securin)
- meioc.2 (meiosis-specific coiled-coil domain-containing protein MEIOC gene 2)
- terb2 (telomere repeat binding bouquet formation protein 2)
- cenpx (centromere protein X)
- sgo2 (shugoshin 2)
- syce1 (synaptonemal complex central element protein 1)

GO term: meiosis I
The first meiotic nuclear division in which homologous chromosomes are paired and segregated from each other, producing two haploid daughter nuclei.
Identifier: GO:0007127
Synonyms: meiosis I nuclear division
Parent terms: is a meiosis I cell cycle process; is a meiotic nuclear division
Child terms with annotated genes: reciprocal meiotic recombination (41); male meiosis I (4); female meiosis I (5); homologous chromosome segregation (27)
